Organism: Homo sapiens
Source: GenCC gene-disease validity submissions

Genes (2):
- EFCAB7 (EF-hand calcium binding domain 7): moderate (autosomal recessive, PanelApp Australia) PMID:37684519
- STKLD1 (serine/threonine kinase like domain containing 1): limited (autosomal dominant, Ambry Genetics)

Disease: polydactyly
Identifier: MONDO:0021003
